mitochondrial fusion
Homo sapiens, miEAA, miRPathDB GO Biological process mature

microRNAs (3):
hsa-miR-200a-3p, hsa-miR-34a-5p, hsa-miR-19a-3p
